# southeast Asian ovalocytosis

Organism: Homo sapiens
Source: GenCC gene-disease validity submissions

Genes (1):
- SLC4A1 (solute carrier family 4 member 1 (Diego blood group)): strong (autosomal dominant, Labcorp Genetics (formerly Invitae)) PMID:1464593 PMID:1722314; supportive (autosomal dominant, Orphanet) PMID:23339107 PMID:23664421

Identifier: MONDO:0008165
